Organism: Sus scrofa
Source: Gene Ontology annotations
Aspect: biological process
Evidence codes: IBA biological aspect of ancestor; IEA electronic annotation

Genes annotated directly (3):
- ALOX5 (arachidonate 5-lipoxygenase): involved in, IEA
- TNF (tumor necrosis factor): involved in, IEA
- SERPINE1 (serpin family E member 1): involved in, IBA; IEA

GO term: negative regulation of vascular wound healing
Any process that decreases the rate, frequency, or extent of blood vessel formation when new vessels emerge from the proliferation of pre-existing blood vessels and contribute to the series of events that restore integrity to damaged vasculature.
Identifier: GO:0061044
Parent terms: is a negative regulation of angiogenesis; is a regulation of vascular wound healing; is a negative regulation of wound healing
Regulates: negatively regulates vascular wound healing
